Gene list: THRA human tf ARCHS4 coexpression
Species: Homo sapiens
Database: Enrichr library ARCHS4 TFs Coexp
Set type: genes whose expression correlates most with the named gene across public RNA-seq samples
Resource: http://amp.pharm.mssm.edu/archs4

Genes (299):
TSPAN7, NSG2, GAS7, PTGDS, TUBB4A, UNC13A, FBXO41, TTBK1, MAPK8IP3, RUNDC3A, MAPRE3, B4GAT1, GRIN1, CPLX1, SV2A, DOCK3, NCDN, CPLX2, PSD3, ATP1B2, MGAT5B, TMEM151B, GIT1, KIFC2, DYNLL2,
SULT4A1, NFASC, HPCAL4, FGF1, CNP, APC2, KCNJ10, RNF112, KIAA0513, GRIN2C, SEPTIN3, RBFOX1, RAP1GAP, OPCML, ATP6V0E2, GNAO1, OLIG1, KCNH3, MOG, PRKAR1B, RP5-1187M17.10, DCTN1, CHST1, LRTM2, PHYHIP,
APLP1, ADAM22, SCD5, CERS1, ABCA2, GDI1, SYP, PLXNB3, NPTXR, CRTC1, ADGRB2, MGAT3, ITPK1, RPH3A, CADM3, SLC6A17, ATN1, PRRT2, PPP2R2C, CA11, DAAM2, SRCIN1, FAM219A, ADGRB1, DLGAP1,
CRYAB, CDK5R2, JPH4, PI4KA, NFIX, GABBR1, SPRYD3, VAMP2, PPP3R1, DIRAS1, MBP, APBA2, IQSEC3, RASGRF1, LRRC4B, PCSK1N, ATP1A3, DLG4, KNDC1, IGSF8, PCDHGC5, MAP3K10, MAP1A, MINK1, VSNL1,
PACSIN1, DKK3, CLIP2, DIRAS2, PPP2R5B, PITPNM3, IDS, SPOCK2, SNPH, AGAP2, DAB2IP, SV2B, ASPNAT, SLC8A2, CNTNAP1, ADORA1, TEF, OLFM2, KCNJ4, MAG, SEPTIN8, FAM168A, ARNT2, NDRG4, GFAP,
SOX8, HCN2, RAB6B, NAPB, CTNND2, ATP1A2, SNCB, KIF1A, MAPK8IP2, CTIF, RAPGEF4, PDZD4, NGEF, ABR, RIMS4, CORO2B, AGAP3, SLC25A23, DNAJC6, KIF3C, DUSP8, DNAJB2, CELF3, CALM1, ATP2B3,
DDN, YWHAH, KCNQ2, MT3, ENHO, GDF1, SNAP91, STXBP1, GPR162, NRGN, KBTBD11, ARHGEF25, TLE5, LMTK3, NTSR2, PALM, SCAMP5, NXPH3, PAQR6, CARNS1, BSN, TSC22D4, ARHGEF4, GPRC5B, HPCA,
MAPT, MAP6D1, SCN2B, ZCCHC24, PPFIA3, IL17D, CEND1, KLC2, SYT1, ADCYAP1R1, SLC6A7, PRKCZ, B3GAT1, SYT11, PHF24, CAMK2A, GABRD, CHN1, GPR37L1, ADCY1, RUSC2, BCL2L2, GABRA6, ADAM11, PIP5K1C,
PIP4K2B, RAB3A, IQSEC2, NCAM1, MAPK8IP1, CLSTN1, SPARCL1, SPTAN1, PPFIA4, ASTN1, SEPTIN4, MTURN, KIF5A, AC255361.1, CASKIN1, FAM163B, SNAP25, ANKRD24, STX1B, FAM131B, TMEM59L, VXN, EEF1A2, CHD5, TMEM151A,
APBB1, RIMS3, SHC3, SH3GL2, ARHGDIG, MAP4, MAPK4, ZBTB47, PLEKHB1, CAMK2B, PRRT1, SLC17A7, BRSK2, TPPP, KCNA2, TNR, BRSK1, PNMA8B, PACS2, PKD1, SYN1, SCN1B, KCNJ9, CAMTA2, TMOD2,
EVI5L, TOM1L2, UNC5A, CHRM1, CLSTN3, SYNGR1, SYN2, CADM4, ADD1, TNK2, SLC22A17, MCF2L, JPH3, ACAP3, CDH22, OLFM1, SMARCD3, NACC2, ADGRL1, WBP2, NYAP1, CLIP3, YWHAG, DBNDD2, KIF1B,
PCDHGC3, CAMKK2, ATP9A, PSD2, NRXN2, SEPTIN5, HAPLN2, AK5, LMTK1, CSPG5, SPTBN4, STMN3, LYNX1, MTSS2, CABP1, PSD, FAIM2, DNM1, SLC12A5, ATP2B2, KCNT1, LGI3, NCS1, CALM3
